Pelizaeus Merzbacher like disease
Homo sapiens, Enrichr library DisGeNET

Set type: genes associated with a disease
Resource: https://www.disgenet.org

Genes (11):
- PRDX5 (peroxiredoxin 5)
- HSPD1 (heat shock protein family D (Hsp60) member 1)
- PLP1 (proteolipid protein 1)
- LAMC2 (laminin subunit gamma 2)
- SLC16A2 (solute carrier family 16 member 2)
- GJA1 (gap junction protein alpha 1)
- PDXP (pyridoxal phosphatase)
- SOX10 (SRY-box transcription factor 10)
- GJC2 (gap junction protein gamma 2)
- CSF2 (colony stimulating factor 2)
- PTHLH (parathyroid hormone like hormone)
